Organism: Caenorhabditis elegans
Source: WormBase phenotype annotations

Genes whose perturbation gives this phenotype (11):
- bus-15: (allele) WBPaper00026735
- srf-2 (Glycosyltransferase family 92 protein F59C6.8): (allele) WBPaper00026735
- bus-4 (N-acetylgalactosaminide beta-1,3-galactosyltransferase): (allele) WBPaper00026735
- bus-6 (Phosphatidylinositol-4,5-bisphosphate 4-phosphatase): (allele) WBPaper00026735
- bus-2 (Hexosyltransferase): (allele) WBPaper00026735
- bus-10 (uncharacterized protein): (allele) WBPaper00026735
- acs-3 (Long-chain-fatty-acid--CoA ligase): (allele) WBPaper00045015
- bus-1 (Acyltransferase): (allele) WBPaper00026735
- bus-17 (Hexosyltransferase): (allele) WBPaper00026735
- bus-8B (Alpha-1,3/1,6-mannosyltransferase ALG2): (allele) WBPaper00026735
- bus-5 (dTDP-D-glucose 4,6-dehydratase): (allele) WBPaper00026735

Phenotype: pathogen adherence defect
Pathogens are unable to adhere/colonize the surface of host animals. This defect is often associated with changes in cuticle surface properties of the host.
Identifier: WBPhenotype:0001416
Parent terms: is a pathogen resistance increased; is a pathogen adherence decreased
